Organism: Homo sapiens
Source: Probes & Drugs

Targets (18):
- ABL2 (ABL proto-oncogene 2, non-receptor tyrosine kinase): biochemical pActivity 5.73
- ACVR1B (activin A receptor type 1B): inhibitor; biochemical pActivity 7.73
- ACVR2B (activin A receptor type 2B): inhibitor; biochemical pActivity 6.26
- ACVRL1 (activin A receptor like type 1): biochemical pActivity 7.29
- CSNK1A1 (casein kinase 1 alpha 1): inhibitor; biochemical pActivity 6.2
- CSNK1D (casein kinase 1 delta): inhibitor; biochemical pActivity 6.4; cellular pActivity 5.55
- CSNK1E (casein kinase 1 epsilon): inhibitor; biochemical pActivity 6.15
- FBXO3 (F-box protein 3): biochemical pActivity 4.8
- GAK (cyclin G associated kinase): inhibitor; biochemical pActivity 6.33
- MAP3K20 (mitogen-activated protein kinase kinase kinase 20): biochemical pActivity 5.85
- MAPK14 (mitogen-activated protein kinase 14): biochemical pActivity 5.58; cellular pActivity 6.12
- MAPKAPK2 (MAPK activated protein kinase 2): inhibitor; biochemical pActivity 5.77
- PRKD2 (protein kinase D2): inhibitor; biochemical pActivity 5.84
- RORC (RAR related orphan receptor C): biochemical pActivity 5.6
- TGFBR1 (transforming growth factor beta receptor 1): inhibitor; biochemical pActivity 7.57; cellular pActivity 7.31
- TGFBR2 (transforming growth factor beta receptor 2): inhibitor; biochemical pActivity 6.95; cellular pActivity 6.4
- TNIK (TRAF2 and NCK interacting kinase): inhibitor; biochemical pActivity 5.86
- YCK2: biochemical pActivity 6.82; cellular pActivity 6.3

Compound: LY 364947
